Organism: Macaca mulatta
Source: Gene Ontology annotations
Aspect: molecular function
Evidence codes: IBA biological aspect of ancestor; IEA electronic annotation

Genes annotated directly (2):
- AIFM2 (AIF family member 2): enables, IBA; IEA
- ETFDH: enables, IEA; IBA

GO term: electron-transferring-flavoprotein dehydrogenase activity
Catalysis of the reaction: a ubiquinone + reduced [electron-transfer flavoprotein] = a ubiquinol + H+ + oxidized [electron-transfer flavoprotein].
Identifier: GO:0004174
Parent terms: is a electron transfer activity; is a oxidoreductase activity, acting on the CH-NH group of donors, quinone or similar compound as acceptor
